regulation of autophagy
Homo sapiens, Harmonizome dataset KEGG Pathways

Any process that modulates the frequency, rate or extent of autophagy. Autophagy is the process in which cells digest parts of their own cytoplasm. (Gene Ontology, GO_0010506)

Link: http://www.genome.jp/kegg/pathway/hsa/hsa04140.html
Set type: pathway
Association: protein-pathway associations from curated pathways
Measurement: association by literature curation

Genes (29):
- ATG12 (autophagy related 12)
- ATG3 (autophagy related 3)
- ATG5 (autophagy related 5)
- ATG7 (autophagy related 7)
- BECN1 (beclin 1)
- GABARAP (GABA type A receptor-associated protein)
- GABARAPL1 (GABA type A receptor associated protein like 1)
- IFNA1 (interferon alpha 1)
- IFNA10 (interferon alpha 10)
- IFNA13 (interferon alpha 13)
- IFNA14 (interferon alpha 14)
- IFNA16 (interferon alpha 16)
- IFNA17 (interferon alpha 17)
- IFNA2 (interferon alpha 2)
- IFNA21 (interferon alpha 21)
- IFNA4 (interferon alpha 4)
- IFNA5 (interferon alpha 5)
- IFNA6 (interferon alpha 6)
- IFNA7 (interferon alpha 7)
- IFNA8 (interferon alpha 8)
- IFNG (interferon gamma)
- INS (insulin)
- PIK3C3 (phosphatidylinositol 3-kinase catalytic subunit type 3)
- PIK3R4 (phosphoinositide-3-kinase regulatory subunit 4)
- PRKAA1 (protein kinase AMP-activated catalytic subunit alpha 1)
- PRKAA2 (protein kinase AMP-activated catalytic subunit alpha 2)
- ULK1 (unc-51 like autophagy activating kinase 1)
- ULK2 (unc-51 like autophagy activating kinase 2)
- ULK3 (unc-51 like kinase 3)
